Organism: Homo sapiens
Source: KEA3, STRING library
Content: functional partners from STRING

Associated proteins (1401):
CDKN3, PDE4D, MAPK15, CDC20B, RASL11A, EHMT1, GP9, TSSK2, DUSP9, TBC1D3K, PPP2R5B, FOS, LRFN4, GNAI2, KIF26B, IQGAP2, UBE2E2, SGSM3, UBE2I, SUN3, ZNF121, SOAT1, NRAS, GAS7, MAP2K4,
SUN5, TRIB3, PIK3C3, CDK14, CCNP, MAPK12, SNIP1, LRCH4, DYRK3, BCL6, TNPO2, LRTM1, RGS11, PTPRF, TOX, PPP3CB, MAP3K13, EIF2AK4, DNAJC27, DMXL1, PDE5A, USP24, RABL2B, MKKS, RAB25,
IL1B, ARL8B, SMAD3, MYO1F, TBC1D21, CAMKMT, TBC1D2, LRRC46, NCF4, EIF6, CCNJL, AQP3, AREL1, LRRC23, RHOT2, SGK3, MAPK13, DIRAS3, KIF18A, SUN1, RASL10B, PPP1CA, USP48, FMO4, BIRC2,
MYO5B, DAAM2, HRAS, MYO1C, RHOT1, RIT2, UBC, TBPL1, TEN1-CDK3, PATL2, TOX4, FRS2, PFKFB2, NFKBIA, UBE2Z, ANAPC10, REM1, UBE2U, LRG1, SFN, UBE2K, RABGAP1, LRRC3B, AGAP2, MYO1G,
UBTFL1, ELP3, CAMK1, PCGF5, RABGAP1L, DROSHA, NOC3L, BRWD1, XPO1, KIF18B, MYO1A, ARHGEF28, MAP2K6, SMYD4, FMO1, MYO7B, CAMK1G, FMO6P, CD69, LRRC2, TBC1D15, FLRT3, NET1, HSP90AB1, RAB5B,
LINGO2, TLR10, PTAFR, TBC1D8B, MAP2K1, GDI1, RAB20, LRTM2, DIS3L, CDCA7, RASA1, ESPL1, BCKDK, IRF3, CENPE, PLK3, LRRIQ4, LRRC3C, TBC1D10C, NCF1, HSPA4, PRKAR1A, ZFP36L2, USP34, ANGPT1,
MAST1, KRAS, PLK2, MTOR, KIF20B, FBXW7, PPP2CB, PFKFB4, CFAP45, IGFALS, TRHR, MAP3K7, UBE2L3, SEPTIN5, PERP, DNAJB14, CHAD, BTRC, SH3PXD2B, DUSP21, TRIB1, TBC1D2B, ARL8A, RIT1, ARHGEF37,
MOB1B, FBXL15, RAB11B, LRRC4, KIFC2, RHOU, SLIT2, TANK, MYH15, CCNB3, SNRPA1, KIF5A, TLR9, HDAC6, ARL11, SETD2, SLC2A6, PIDD1, MYH1, NEDD8-MDP1, MAP3K5, C1QTNF9B, SPATA13, PRKAR2B, SPNS3,
DUSP23, PPEF1, REM2, TAOK1, DUSP4, PGM5, DSTN, ERC1, SHANK2, SSH3, FGR, PTPN7, LRRC8D, PPP1R3C, PTPN20, PSTPIP1, PTPRS, IP6K2, SH3PXD2A, BUB3, RSU1, RHPN2, PPP2R5C, TBC1D3G, ARID4A,
MAP3K9, CNOT4, SLC2A10, TBC1D17, LAMTOR2, RAPGEF1, SMYD5, MYO1E, REEP1, HIPK3, HMGB3, RHOBTB3, CDC37L1, ECM2, RBL1, HPCAL1, PPP2R5E, HDAC2, VASN, DNAL1, DUSP15, MAPK10, PPM1D, MAPK14, ARL17B,
MFAP3, PPP4C, PTEN, DYNC2I2, FGF2, MAP3K8, MAPK11, PRKCQ, PHLPP2, RHOC, YIPF4, DIS3, GUCY1B1, UBE2D2, LRRC30, DUSP8, IL6, PIK3R1, CDC20, RNH1, PPP1R12A, PLEKHO1, TGFBR3, RAB2A, TRAP1,
PIK3CD, PTPRZ1, LRIT2, PPP1CB, ARL4A, ATP6V1A, PLD2, SPTLC2, IQCB1, TSSK3, MAPK6, PTPN23, PRKAA2, TCF20, SLC45A1, CCNA1, STAT3, PAFAH1B1, ELP1, SPIRE1, UBE2E1, DEAF1, TNS4, CAMK1D, ZDHHC17,
RASGRP1, ST13, SLC45A4, LRFN3, GEM, RAF1, STK40, ARHGEF38, ZDHHC13, TBC1D3D, CLK2, ARL5B, PPM1N, TPBG, OGN, CLK3, KMT2D, MAP2K2, RHOA, LGR6, LRRN2, ARL16, LRRC15, RAC2, PAK1,
EGR1, TLR4, NRROS, ERBIN, PGM1, PPM1F, LRRC4C, INF2, ADGRA2, RHOH, STARD10, ADCY1, TBC1D9, RABL2A, STYXL1, PRDM2, KIFC1, NSD2, REL, WASL, KIF2C, LRRC20, CCNO, SRF, TSSK6,
CDK4, RAI1, ANAPC1, USP10, HMGB4, PLOD2, HSPA9, GAK, BIRC5, PPP5D1P, RNASEL, UBE2J1, SUN2, SCRIB, GPD1L, PDK2, MAP4K5, LINGO4, RXFP2, CCNE2, TMEM250, PPM1L, LRGUK, PLD6, TEAD3,
DGAT1, SMC4, GSK3B, PSME3, PHC3, LRRN3, USP40, GMEB2, LRRC4B, UBE2N, ERAS, MAPK9, LRRC52, MYO9B, EHBP1L1, LRMDA, UBE2T, ZNF322, MYO19, SOS2, DNAJC6, YWHAH, PSTPIP2, HDAC9, PIM3,
AQP9, HACE1, LRRC26, ATR, MYO3A, UBE2L6, USP25, CDK17, CPLANE2, PDK4, LRRC24, NIM1K, MYO18B, CALM1, PDE7A, PHF20, TSNAX, SMAD5, CIB1, FLII, SMC6, STXBP2, ZYX, RELB, LRRC3,
RALA, KIF21B, LRRC55, G6PD, LYN, TNPO1, ADGRA3, LSM1, WSCD2, H1-1, CHP1, MOB2, CDC14B, STUB1, LRRC32, LASP1, EPM2A, TBC1D30, BGN, TNS1, BRWD3, BIRC8, LRRC18, CXCL8, UBE3A,
DUSP13B, RAB22A, KIF1A, DUSP16, LRRK1, TPM3, KIF13B, LRRC1, RAD23A, IKBKG, PIK3CG, BOLA2, USP7, PRP4K, TIA1, DNMBP, DUSP18, TLR8, CCDC6, STX6, SMYD3, OMG, ATP6V0A1, ACTN3, LRR1,
MYO15A, RAP2A, PODNL1, PREX1, RIN3, CHML, CCNA2, HDAC7, MEF2A, E2F4, LRRTM1, PPTC7, INS, DUSP26, PAK2, LRRC66, GPR6, PHF7, WNK1, EPYC, KIF25, TRAF3IP3, HUNK, GLRX5, UBE2D4,
PMP22, MAPK7, RNF11, AP3M1, NBR1, CEP97, HIPK2, MAP3K20, PTPRD, PDP2, EXO1, TMEM79, HELZ, DMXL2, RAB39A, JUN, EZH2, CSTF2T, PTPN12, MYO9A, UBE2E3, LRRN4, PIK3C2A, KIF3B, LRRC19,
TOX2, LRIT1, YAP1, FMNL1, LRIG3, DIRAS2, ACOX1, SMURF2, GDI2, RASL12, KIF11, ARHGEF9, BIRC6, KIF4B, MCU, TPTE2, TLR7, TBC1D9B, TBC1D5, DAAM1, LRRC56, TP53, SUV39H2, PLEKHB2, ATF7,
GRHPR, TBC1D3F, DNAAF1, PDE6B, ISLR, EPHB3, TFAM, CAMK4, RRAS2, DUSP3, PDE10A, PATL1, RASGEF1B, CHADL, ERCC3, TRAF7, AP3M2, CAPSL, SETBP1, STAMBP, SHC1, HIVEP3, ADCY9, CNPPD1, PRKAR2A,
PNCK, TBC1D16, OMD, MYH10, HDAC3, CDC37, PRKDC, MOB3A, DRG2, LRRC37A, TPM4, RASD1, FMN1, CDC14A, TUBGCP3, GNB3, PEX10, PRKCH, KREMEN2, CBFA2T2, TBC1D10B, IP6K3, PTPA, PDE4A, HCLS1,
HDAC8, TIAM2, TASOR2, LRRC43, GNAS, PDK3, KIF21A, KMT2A, KIF19, RAB5C, MAP3K12, SOS1, TSSK4, XPO5, RELA, TSR2, CDC42, TSKU, MYH14, AURKB, GCK, AXIN1, TRIM23, PPP3R2, MRPL44,
GRIPAP1, LCP2, NEDD4, POLE, ZBTB41, TPTE, HDAC5, GNB4, IL1R1, BCL2L11, TNS2, TMEM33, TBC1D3H, FMO5, SSH2, KIF15, KIF26A, ACTN1, RAB31, SULT1B1, ECSIT, GP1BA, HMGB2, HECW1, PPP2R2D,
CDC7, LRRC37A3, PXN, TLR5, PHF11, AURKA, SMTNL1, LAMTOR5, COXFA4, PDE9A, DUSP10, RHPN1, DUSP12, EZH1, LRFN2, HMG20A, CDC6, HMGB1, ARRB2, PAK5, PHF6, RHOF, LRRC8B, KHDRBS1, GALK2,
TBC1D3L, PTPN5, CCM2L, NKIRAS2, KIF23, ZNF420, RAB5A, RASGRP4, RBL2, ARL6, CYP27C1, CTU1, SPG21, LRWD1, PDE2A, ASPN, LRRC8A, RHOB, CCNG2, LRSAM1, VPS45, EHBP1, MYH9, NLRP11, KSR1,
CASP3, GAPDH, GNAI3, CD40, KIF9, MYH11, KIF2A, BIRC3, CCDC9, RXFP1, SMYD2, TIAM1, TAB2, TRAF3IP2, SLIT1, RTN4R, ZMYND15, TBC1D10A, GNAT1, ARF4, MAPK8, PKN3, GRB2, LRRCC1, ARID1A,
WWTR1, ARHGAP27, ARL9, CCM2, UBE2B, DUSP19, PGS1, TRA2A, RAB12, ADCY3, GNAQ, MYC, IGSF10, MAPK4, PIKFYVE, ISLR2, CAPNS1, AP3D1, ARF6, TXK, CCNE1, ADCY5, STK38L, PRELP, BFAR,
XIAP, HSD17B8, SRPK1, ARF3, TBC1D26, KREMEN1, ARL13B, FBXL3, MYO5C, RASIP1, GLRX3, UBE2O, STARD6, GNA15, DDX60, YME1L1, RTN4RL1, SMC2, PTPDC1, ZFP36, LRCH1, LRRC9, GNA14, SEPTIN7, CD180,
STX8, MYO7A, EFHB, LRRTM2, LRRC17, TAC1, LRRC10, PPP2R2A, PDE4C, FOXRED2, ARID4B, LRRC7, PPP2R2B, PDP1, FMOD, TBC1D13, MFHAS1, CLIP4, VWC2, CCNG1, STK38, DCTN4, BIN1, KIF7, MAP4K4,
DUSP2, RAD23B, SMYD1, LRFN5, CALM3, PRKAR1B, RPTOR, RAC1, PPM1E, NFKB2, PFKFB1, UBE2D3, PP2D1, HSP90B1, ZDHHC14, NSD3, RFC3, TGFBR1, SETD1B, DDX60L, GPR3, ARL15, GSK3A, DHDDS, ASPM,
SHANK1, HDAC1, RIPK4, CCNI2, CCNI, PASK, EML3, CAPS2, MAP2K7, CDC27, KIF5B, MAPK3, LRIG1, SSUH2, MYO5A, MYH6, G2E3, MYO18A, PKM, TSSK1B, RPS27A, RAD17, LRRC70, LRIT3, SH2D2A,
PKN2, CREB1, PPP3CA, ASCC1, HAS1, CDK18, WIPI2, SRC, EHMT2, RHOD, UHMK1, LRRTM3, RUNX2, STARD9, ATP6V1C2, PDCD6IP, SETD1A, MEF2D, CFL1, RND1, POLE4, ARL4C, DICER1, ALPP, SULT2B1,
NEDD4L, AQP7, TEAD4, PPP2R1A, RAB42, KIF24, GNB5, CHM, ARF5, ZNF337, TBC1D25, PAK3, GP5, LRRC53, MAP3K11, PPM1K, PLEK, MYH4, ARHGEF4, DYRK2, PRDM7, MOV10, GIT1, LRRC69, RABEP2,
TMEM127, HELZ2, SUV39H1, SLC45A3, USP9X, GRTP1, LRRC61, IL2, DUSP7, RASGRF2, PTPRR, GPHRA, LRRTM4, PIK3C2G, DRG1, MLKL, PLEKHH3, DUSP28, SGSM1, PPM1G, PIK3C2B, STYXL2, DRC5, IQGAP1, CCDC157,
PRMT5, RAB4B, ARL5A, PI4KB, PIM2, GPD1, CCNB2, POLR3A, HECTD3, SLC2A13, CCT6A, OPTC, BIRC7, PKN1, MAP4K3, CHUK, POLR2A, ATP6V1B2, PTP4A1, AFG3L2, KIF12, ARL10, RASD2, PPP1R7, CNTRL,
LRRC40, JUNB, RAP2C, RERG, SPTLC3, YWHAG, GNA13, TBC1D29P, MYO3B, AURKC, RASA2, RALGPS1, PPEF2, MYO16, CDK2, MAP4K1, ARL5C, ITPKB, GRID2IP, SEPTIN1, JKAMP, KIF13A, SRSF10, MRAS, DYRK1A,
RPS6KA3, CDK16, POLR1A, RHEB, NFKB1, TBC1D3B, CHP2, SMURF1, CDK1, UBXN7, ILKAP, CLK1, FZR1, VRK3, TIAL1, PTPN3, TNS3, MAP3K4, CPN2, PID1, UBE2C, RAPGEF2, MYH3, AKT1S1, KIF1C,
BUB1B-PAK6, FAM162A, PIM1, DRC3, SIRAL2, MYH2, LGR5, FHDC1, IPMK, ZFP36L1, PLK4, PDE4B, ITSN2, OGT, UBTF, UBE2A, PRICKLE1, KLC2, TBC1D3, ARF1, GLI4, RAP2B, RASGRF1, FCHO2, PPM1B,
MYO1H, PRDM9, TLR3, KIF1B, PI4KA, UBE2W, KIF3A, YWHAE, ADCY6, USP47, CABP4, NKIRAS1, IRF5, PPP5C, FOSL1, WWP2, ZNF7, TRAF6, ADGRA1, MYH13, PPP3R1, SETDB2, MAP3K1, TEAD1, SHOC2,
PPP2R5A, TPM2, KERA, TEAD2, ARAF, ZNF566, MOB3B, SCN7A, TBC1D8, EGF, GPN2, LRFN1, MAP4K2, NRBP2, LRRC8C, WIPI1, CCNT2, GSTO2, VRK1, LRCH3, COQ3, RND3, USP2, CDK15, SENP7,
TNF, PPP2CA, LRRC57, DIRAS1, MAP3K10, PHLPP1, MXRA5, MOV10L1, PDE11A, CCND1, TESC, PTPN18, MAPKAP1, KIF6, RAB14, TLR2, RERGL, DUSP22, PTPN22, ARL4D, RICTOR, RHOV, PPP2R5D, ATP2B3, STYX,
GNB2, YWHAB, STX3, ACTN2, PPFIA2, PPP1CC, DDX55, RAB11A, PDE6C, SENP6, PDCD10, TLR1, PIK3R3, CCNT1, KIF22, ZNF254, SEPTIN4, TPBGL, KIF27, ACTN4, MAD2L1, WDR59, PIK3R2, STK11, RAB2B,
RHOQ, STX10, LINGO3, LRRD1, VEGFA, LRRC58, ARRDC2, TBC1D12, SUCLG1, RASL11B, PIK3IP1, DUSP1, RASGRP2, IP6K1, LRIG2, RHOG, LRRC28, LRRC59, PAK4, TAB3, FLRT1, ARL1, GNAT3, CRTC2, MYO10,
ARL17A, RHEBL1, RND2, SPRY1, CIB4, RAP1A, UBE2D1, CCR4, SGSM2, MDN1, MAP3K3, CLK4, IKBKE, NSD1, LGALS4, PRKAA1, PIK3CB, MOB1A, EGFR, GNAL, GNA11, GALK1, DYRK1B, TRAF4, ZNF197,
CUL1, PEX12, STK35, SETMAR, ARHGEF3, TPM1, PLK1, NEDD8, TRAF3, LRRC49, PRKCE, DUSP29, CALML6, UBE2R2, CTSA, GNA12, DUSP14, SMAD2, DDX49, RAP1B, FMO3, PTK6, SPAG4, PHC2, RAB24,
RRAD, IFNG, GNAO1, HDAC11, KMT5A, TRAF5, PDE6A, MEF2C, A1BG-AS1, MAP2K5, LYRM1, MYO6, DSCR8, PDE7B, DCN, MAP2K3, AGTR1, NRBP1, YWHAQ, KMT2B, RASGRP3, CNBD2, WSCD1, PTPN1, MYH7,
CFL2, GNB1, SGIP1, HAS2, CTNNB1, PCOLCE, PPM1A, NAIP, LRCH2, SETD7, ELL, FCHO1, KIF5C, ASH1L, RHOBTB1, BCLAF1, DACH2, LRRC38, CAPS, PNPLA8, ARL14, PRKG1, LUM, SETDB1, PTPRG,
LRRIQ1, HSP90AA1, PHIP, DNAAF11, ZNF689, DOC2B, RHOBTB2, TUBGCP6, BOLA2B, TBK1, KMT2C, MAD1L1, USP28, MAPK1, PFKFB3, DYRK4, GPHRB, SLC45A2, HIPK1, BNIP3L, LRRK2, RALGPS2, XRRA1, KIF3C, RAB17,
ARL3, RFC4, TLR6, LINGO1, MYO1B, MYH7B, RAB4A, SMG1, FYN, ITK, SPG7, DNAJA1, ZNF20, SEPTIN2, MYO1D, PLD1, UBE2S, FMO2, KIF20A, GNAZ, GNAI1, HUWE1, COX6C, UBE2G1, RTN4RL2,
PRKCZ, PLK5, TAB1, TOX3, DUSP5, MOB3C, AKT1, HMG20B, TRIB2, ORC1, TMEM47, LRRC37A2, SOAT2, LRRC39, LRRC63, PPP6C, AXIN2, TBC1D28, CDK3, LRRIQ3, IQGAP3, FMN2, SMAD4, CCNF, USP6,
CD28, DDB1, LY6K, SSH1, LRRC8E, LCK, MGAT4A, HIPK4, CPVL, DIS3L2, TGFBRAP1, DNAJA2, AQP10, SLC2A12, CCNB1, SLIT3, MYH8, PIK3CA, PDK1, PREX2, RADIL, USP18, LGR4, WWP1, RHOJ,
NYX, GNAT2, KIF4A, ITSN1, ATF2, LRRN1, GP1BB, MELK, KIF2B, RALB, RAC3, PODN, SLC2A8, USP6NL, HDAC4, SKIL, CYB5R3, PTPN2, KIFC3, FYRD1, TBC1D14, SETD5, IFT25, RAB39B, KIF16B,
PRKCD, MEF2B, PPP3CC, CSTF2, PTPN11, LRRC10B, CDK6, YWHAZ, NFXL1, USP41P, RASL10A, KIF14, RRAS, HDAC10, DUSP6, PIK3R4, HAS3, DNAJA4, CT55, CFLAR, TRIL, CDC34, KIF17, TRRAP, DOCK7,
APOC1

Kinase: MAP3K2 (mitogen-activated protein kinase kinase kinase 2)
